Organism: Homo sapiens
Source: miEAA, GO Annotations indirect mature

microRNAs (3):
hsa-miR-148b-3p hsa-miR-197-3p hsa-miR-26b-5p

microRNA set: synaptic assembly at neuromuscular junction (GO:0051124)
